Organism: Xenopus laevis
Source: Gene Ontology annotations
Aspect: molecular function
Evidence codes: IEA electronic annotation

Genes annotated directly: enables, IEA (4):
prkaca.L, prkaca.S, prkacb.L, prkacb.S

GO term: cAMP-dependent protein kinase activity
cAMP-dependent catalysis of the reaction: ATP + a protein = ADP + a phosphoprotein.
Identifier: GO:0004691
Synonyms: 3',5' cAMP-dependent protein kinase activity; 3',5'-cAMP-dependent protein kinase activity; adenosine 3',5'-cyclophosphate-dependent protein kinase activity; cAMP-dependent protein kinase, intrinsic catalyst activity; cyclic AMP-dependent protein kinase activity
Parent terms: is a cyclic nucleotide-dependent protein kinase activity
